GO term: autophagy of mitochondrion
Species: Caenorhabditis elegans
Database: Gene Ontology annotations
Description: The autophagic process in which mitochondria are delivered to a type of vacuole and degraded in response to changing cellular conditions.
Identifier: GO:0000422
Parent terms: is a autophagy
Child terms with annotated genes: mitophagy (27)
Aspect: biological process
Evidence codes: IBA biological aspect of ancestor

Genes annotated directly: involved in, IBA (8):
- pink-1 (Serine/threonine-protein kinase pink-1, mitochondrial)
- epg-6 (Ectopic P granules protein 6)
- atg-18 (Autophagy-related protein 18)
- lgg-3 (Ubiquitin-like protein atg-12)
- atg-3 (Ubiquitin-like-conjugating enzyme ATG3)
- atg-2 (Autophagy-related protein 2)
- epg-7 (Autophagy-related protein 11 C-terminal domain-containing protein)
- fndc-1 (FUN14 domain-containing protein fndc-1)

Further genes annotated to more specific terms (25):
sqst-3, epg-8, K02D10.1, unc-51, lgg-1, sqst-2, T07F12.4, sqst-4, ced-9, sqst-1, atg-4.2, dct-1, gldi-4, pdr-1, bec-1, atg-7, phb-2, atg-13, atg-4.1, sqst-5, Y105C5A.24, atg-5, lgg-2, atg-9, ZC247.1
